Set: anterior horn
Species: Homo sapiens
Database: Harmonizome dataset TISSUES Text-mining Tissue Protein Expression Evidence Scores
Description: One of the hornlike projections of gray matter into the white matter of the spinal cord. The anterior horn contains efferent fibers innervating skeletal muscle tissue. (BRENDA Tissue and Enzyme Source Ontology, BTO_0005151)
Set type: tissue
Association: protein-tissue associations from automated text-mining of biomedical literature
Measurement: association by text-mining

Genes (267):
SMN2, SMN1, CHAT, NAIP, TAC1, VRK1, BCS1L, SOD2, TARDBP, IGHMBP2, CALCA, TRH, SLC18A3, SOD1, SYP, EXOSC3, GDNF, ACHE, SLC17A6, RBFOX3, GFAP, BDNF, CALB1, GPHN, FOS,
SLC1A2, COL6A1, GLG1, ZNF512B, CST3, GAL, GAD2, NOTCH1, CNTF, PVALB, DBH, IGLL5, EFHC2, NOS1, MAP2, SLC17A7, CALB2, CCS, DECR1, SNX15, FUS, ISL1, PDYN, AR, DDX23,
NGF, BBS2, MAPT, OPRL1, ATXN3, MBP, OPTN, NPS, TSEN34, SST, NCAN, TPPP3, NGFR, FBXO38, SKIC3, FNIP2, GTF2H2, PTPRZ1, MARCHF7, TH, NPY, HGSNAT, DCTN1, AIF1, NTF3,
HSPA12A, PRSS12, CST7, PAIP1, PVR, LEO1, CASP3, HEXA, CACNB3, MNX1, TACR1, KLF7, HTR2C, TSEN2, SKIC2, ATF3, GRIA2, TTBK1, MAP1B, ZPR1, CDH20, PNOC, UTS2, GRIA4, BCHE,
PPM1F, RTN4, SLC1A3, BTBD10, GIGYF2, CDH12, MLXIP, HAPLN4, SLC30A3, BICD2, GLE1, DNTT, EIF4G2, NES, SLC17A8, GAP43, GJD2, HSBP1, RTN4R, CCK, CDH9, TTBK2, GAD1, CTSH, GRIA1,
LHX3, CDH22, ABCD4, KCNC4, VCAN, SCGN, PAWR, GOSR2, TSEN54, NEFH, ESYT1, JUN, NRCAM, CD68, CNTFR, HTR1A, LTK, SQSTM1, HTRA1, ENO2, CHST1, SEMA3A, UNG, RNF19A, GLB1,
PQBP1, SYT1, CDH4, SRSF9, CSPG5, IGF1, UBQLN2, OLIG2, GRIA3, FKBP1A, ADRA2C, ADRA2B, CRYM, ETHE1, TGOLN2, RGS9, TUBA1B, EPHB3, CNTN2, ISL2, HCRTR2, SPAG6, ARL2, OAZ2, GRHPR,
SCG2, BIN3, APP, DBN1, IGHA1, NUP88, PRKACA, SDF4, NPAT, TFG, FOXP1, MLF1, ARHGEF9, POMC, CTSS, TNR, CHMP2B, SYT3, EFNA4, PTGS2, CAMP, HTRA2, NUP62, NEU1, FGF2,
U2AF2, MDK, FGF13, EGR3, GRM5, CHST2, TUBA1C, SLC6A15, APTX, ACP3, ADRA1D, BAX, CUX2, MYRF, PRX, NR0B1, BCAN, FOXRED1, PLXNA4, GSX1, RET, BCL2L1, GRM2, MNDA, HNRNPM,
HTR3A, CRCP, IKBKG, SLC32A1, CAPN2, SEMA3E, PGRMC2, GSK3B, NTS, CDH7, APPL1, IGFBP6, DNAJB6, ODC1, DNM2, VCP, TPPP, P2RY14, ATL1, JAK1, NRG1, TECTA, SS18, KCNJ10, CTNNA2,
MPZ, RICTOR, ADCYAP1, CDH19, KCNC1, NKX2-2, DNAH8, TACR3, DCX, ADRA2A, MBTPS2, ADAM19, EMG1, NRTN, MAG, TNFRSF10B, NCAM1
